microRNA set: GCAGGGG
Species: Mus musculus
Database: miEAA, miRBase Seed family mature

microRNAs (1):
- mmu-miR-7067-5p
